# articulation disorder

Organism: Mus musculus
Source: Alliance of Genome Resources disease annotations
Evidence codes: IEA electronic annotation

A speech disorder that involves mispronouncing speech sounds by omitting, distorting, substituting, or adding sounds which can make speech difficult to understand.

Associated genes (3):
- Cntnap2 (contactin associated protein-like 2): implicated via orthology, IEA based on CNTNAP2 (Hsa)
- F5 (coagulation factor V): implicated via orthology, IEA based on F5 (Hsa)
- Foxp2 (forkhead box P2): implicated via orthology, IEA based on FOXP2 (Hsa)

Further genes annotated to more specific terms (2):
Ap4e1, Polg

Identifier: DOID:4186
Synonyms: articulation disorders; articulation impairment; developmental articulation disorder; developmental articulation disorders; disarticulation disorder; disarticulation disorders
Parent terms: is a speech disorder
Child terms with annotated genes: stuttering (1); Dysarthria (1)
